# Truncated radial glial cell, Brain

Organism: Homo sapiens
Source: CellMarker 2.0
Tissue: Brain
Condition: normal

Marker genes (3):
- NR4A1 (nuclear receptor subfamily 4 group A member 1): experiment (PMID 34390642)
- FOXJ1 (forkhead box J1): experiment (PMID 34390642)
- CRYAB (crystallin alpha B): experiment (PMID 34390642)

Papers: Chromatin and gene-regulatory dynamics of the developing human cerebral cortex at single-cell resolution. Cell 2021 (PMID 34390642)
